ABCC3
Homo sapiens, miEAA, NPInter mature

microRNAs (8):
hsa-miR-197-3p, hsa-miR-1292-5p, hsa-miR-371a-3p, hsa-miR-1324, hsa-miR-149-3p, hsa-miR-548s, hsa-miR-1179, hsa-miR-892b
